CCDC7
Homo sapiens, miEAA, NPInter mature

microRNAs (11):
- hsa-miR-580-3p
- hsa-miR-1255a
- hsa-miR-3149
- hsa-miR-376a-5p
- hsa-miR-496
- hsa-miR-3145-3p
- hsa-miR-944
- hsa-miR-126-3p
- hsa-miR-641
- hsa-miR-936
- hsa-miR-1255b-5p
